Top 500 upregulated genes in human nasal epithelial cells with SARS-CoV-2 infection (Wild Type, 72 hpi) from GEO GSE162131
Homo sapiens, Enrichr library COVID-19 Related Gene Sets 2021

Study: GSE162131
Set type: gene sets from coronavirus studies: infection signatures, host interactors and screen hits
Resource: https://maayanlab.cloud/covid19/

Genes (455):
ABI3BP, ACBD3, ACSL4, AK5, ANKRD1, ANKRD17, ANKRD36B, AP3M1, AQR, ARAP2, ARHGAP12, ARHGAP21, ARHGAP26, ARHGEF38, ARID2, ARID4B, ASH1L, ASPM, ATF7IP, ATIC, ATP7A, ATRX, AXDND1, BACH2, BAZ1A,
BAZ2B, BCL10, BCLAF1, BCOR, BDP1, BEST3, BHLHE41, BMS1, BOD1L1, BPTF, BRD2, BRD7, CANX, CCAR1, CCDC122, CCDC14, CCDC66, CCDC88A, CCNA2, CCNL1, CCSER2, CDC14A, CDC5L, CDRT4, CDV3,
CELF2, CFAP97, CHD1, CHD7, CHD9, CIART, CLIP1, CMPK2, CMYA5, CNOT7, CNST, CPNE3, CRYBG3, CTDSPL2, CWC22, CWC25, CXCL10, DAAM1, DAB2, DCAF16, DCAF17, DDX24, DDX5, DDX60, DDX60L,
DHX36, DHX9, DIS3, DNAJC2, DNAJC27, DOCK7, DPP10, DTX3L, DUSP4, DYNC1I1, DYRK1A, EEA1, EFR3A, EHBP1, EIF2AK2, EIF3A, EIF4G3, EIF5B, EML4, EMSY, EPB41L2, EPC1, EPC2, EPS15, EPSTI1,
ESCO1, ETV1, EYA4, EYS, F3, F5, FAM135A, FAM13B, FANCA, FBXW10, FIP1L1, FKBP5, FMNL2, FNBP4, FNDC3B, FNIP1, FOXP1, FRMD4B, FTSJ3, GABPB1, GBP1, GEN1, GIGYF2, GINS3, GOLGA4,
GOLIM4, GPATCH8, GPD2, GPSM2, GSPT1, GTF2E1, GTF2H1, GULP1, HDX, HELZ, HERC5, HERC6, HERPUD2, HIVEP1, HIVEP2, HNRNPA2B1, HNRNPDL, HNRNPR, HNRNPU, HSP90B1, HSPA5, IDE, IFI16, IFI44, IFI44L,
IFI6, IFIH1, IFIT1, IFIT1B, IFIT2, IFIT3, IFIT5, ING3, INO80D, INTS2, INTS6, IQGAP1, ISG15, JMJD1C, JMY, KAT6A, KATNBL1, KBTBD2, KBTBD8, KIAA0586, KIAA1217, KLF5, KLF6, KMO, KMT2E,
L3MBTL3, LAMP3, LARP1B, LCORL, LDLR, LEO1, LGALS8, LIN7C, LMBR1, LMO7, LNPEP, LNPK, LRCH3, LRIF1, LRIG2, LRRC37B, LSM12, LUC7L3, MAP2, MAP3K1, MAP3K2, MAP3K4, MAPK1IP1L, MAT2A, MBD5,
MBNL1, MBNL3, MCTP2, MERTK, MGA, MIS18BP1, MKI67, MOB1B, MORC3, MPHOSPH10, MTHFD1, MTMR10, MUC19, MUC5AC, MX1, MX2, NCBP3, NCF2, NEB, NEDD4L, NEDD9, NEMF, NFAT5, NFE2L3, NID1,
NOL8, NOLC1, NOP14, NPIPB11, NPNT, NR4A1, NRCAM, NSMAF, NSRP1, NSUN2, NT5C3A, NUB1, NUCLEOLIN, NUP153, OAS2, OAS3, OASL, OLA1, OPA1, OSBPL3, PAICS, PAPOLG, PARP12, PARP14, PARP9,
PAWR, PAXBP1, PDE10A, PDIA3, PDS5A, PDZD8, PGGT1B, PHACTR2, PHF11, PHF14, PHF20L1, PHF3, PIAS1, PIK3C2A, PIP4K2A, PLA2G4C, PM20D2, PNISR, POF1B, PP2D1, PPID, PPM1D, PPM1K, PPP1R12A, PPP1R12B,
PPP2R2A, PPP6R3, PROSER1, PRP4K, PRPF39, PRPF40A, PRRC1, PRRC2C, PRRX1, PTBP2, PTBP3, PTER, PTP4A1, PTPN12, PTPRZ1, QSER1, RAB6A, RAB6D, RAB8A, RABGAP1L, RALGAPA1, RANBP2, RASGEF1B, RASSF6, RBBP6,
RBL1, RBM25, RBM26, RBM39, RBM48, RBMX, REV1, RFC1, RGPD5, RGPD6, RGPD8, RGS4, RICTOR, RIF1, RIGI, RNF144B, RNGTT, ROCK1, RPL22, RSAD2, RSF1, RSRC2, RUFY3, SACK1B, SAMD9,
SAMD9L, SCAF11, SCARB2, SCD, SCRG1, SDAD1, SENP6, SENP7, SERTAD4, SETD2, SFPQ, SHLD2, SIRT1, SLAMF7, SLC12A2, SLCO4C1, SLFN5, SLITRK6, SLK, SLTM, SMAD1, SMARCAD1, SMC2, SMC3, SMC4,
SMC5, SMCHD1, SNX27, SOS1, SOS2, SOX6, SP100, SP110, SPARCL1, SPEN, SPTLC1, SREK1, SRP54, SRRM1, SRSF2, SSR1, STAG1, STAM, STARD4, STAT1, STEAP2, STIM2, STK24, STYX, SYNCRIP,
TAOK1, TAS2R14, TCEA1, TCERG1, TCF4, TCHH, TDG, TENT4B, TET2, THAP5, THOC2, TIPARP, TJP1, TLK1, TLK2, TMED5, TMEM106B, TMEM179B, TMEM33, TMEM65, TMTC3, TOPORS, TP53BP2, TRA2B, TRIM21,
TRIM24, TRIM25, TRIM33, TRIM5, TRIP11, TTC17, TUT4, TUT7, U2SURP, UBAP2L, UGT2A1, UGT8, UNC5C, UPF3B, URI1, USP18, USP53, USP7, VCPIP1, VPS13C, WAC, WAPL, WDR43, WEE1, XAF1,
XIAP, XRN1, YLPM1, YTHDC1, YWHAZ, ZBTB1, ZBTB10, ZBTB11, ZBTB35, ZBTB38, ZC3H13, ZC3H14, ZC3H6, ZC3HAV1, ZFP91, ZFR, ZMYND11, ZNF146, ZNF260, ZNF280D, ZNF326, ZNF37A, ZNF518B, ZNF608, ZNF625,
ZNF75A, ZNF860, ZNFX1, ZRANB1, ZSWIM6
